succinate-CoA ligase (ADP-forming) activity
Arabidopsis thaliana, Gene Ontology annotations

Catalysis of the reaction: ATP + succinate + CoA = ADP + succinyl-CoA + phosphate.

Identifier: GO:0004775
Parent terms: is a succinate-CoA ligase activity
Aspect: molecular function
Evidence codes: IBA biological aspect of ancestor; IEA electronic annotation

Genes annotated directly (3):
- AT5G08300 (Succinyl-CoA ligase, alpha subunit): enables, IEA; IBA
- AT5G23250 (Succinyl-CoA ligase, alpha subunit): enables, IEA; IBA
- AT2G20420 (ATP citrate lyase (ACL) family protein): enables, IEA; IBA
